493 min post first-cleavage Ce
Caenorhabditis elegans, WormBase development annotations

The time period encompassing the 493rd minute post first cleavage at 20 Centigrade with respect to Sulston's lineage tree.

Identifier: WBls:0000604
Parent terms: is a occurrent; is a C. elegans life stage occurring during 2-fold embryo; part of 2-fold embryo Ce

Genes expressed at this stage: WBPaper00040986 (56):
- alr-1 (Homeobox ARX homolog alr-1)
- ama-1 (DNA-directed RNA polymerase II subunit RPB1)
- attf-4 (AT hook-containing protein attf-4)
- C25D7.10 (TPT domain-containing protein)
- C50F7.5 (Basic proline-rich protein)
- cdc-5L (Cell division cycle 5-like protein)
- ceh-16 (Homeobox protein engrailed-like ceh-16)
- ceh-21 (Homeobox protein ceh-21)
- ceh-41 (Homeobox domain-containing protein)
- ceh-43 (Homeobox domain-containing protein;Homeobox protein ceh-43)
- ceh-6 (Homeobox protein ceh-6)
- cep-1 (Transcription factor cep-1)
- cnd-1 (Neurogenic differentiation factor 1)
- dhhc-10 (Palmitoyltransferase)
- die-1 (C2H2-type domain-containing protein)
- dsl-1 (Delta-like protein dsl-1)
- egl-27 (Egg-laying defective protein 27;GATA-type domain-containing protein)
- egl-5 (Homeobox protein egl-5)
- elt-1 (GATA-type domain-containing protein;Transcription factor elt-1)
- elt-6 (Transcription factor elt-6)
- eor-1 (C2H2-type domain-containing protein;Zinc finger protein)
- F21D5.9 (C2H2-type domain-containing protein)
- fkh-4 (Forkhead box protein fkh-4)
- gadr-1 (pseudo)
- ges-1 (Gut esterase 1)
- glp-1 (glp-1/Notch intracellular domain)
- lin-26 (Transcription factor lin-26)
- lin-39 (Homeobox protein lin-39)
- lsy-27 (Zinc finger protein lsy-27)
- mab-5 (Homeobox protein mab-5)
- madf-10 (MADF domain-containing protein)
- mnm-2 (Zinc finger protein mnm-2)
- moe-3 (CCCH-type zinc finger protein moe-3)
- myrf-2 (Myelin regulatory factor homolog 2, N-terminal)
- nfyb-1 (Nuclear transcription factor Y subunit nfyb-1)
- nhr-171 (Nuclear receptor domain-containing protein)
- nhr-23 (Nuclear hormone receptor family member nhr-23)
- nhr-25 (Nuclear hormone receptor family member nhr-25)
- nhr-49 (NR LBD domain-containing protein;Nuclear hormone receptor family member nhr-49)
- nhr-68 (NR LBD domain-containing protein;Nuclear hormone receptor family member nhr-68)
- nhr-69 (Nuclear hormone receptor family member nhr-69)
- pal-1 (Homeobox protein pal-1)
- pgp-3 (Multidrug resistance protein pgp-3)
- pha-4 (Defective pharyngeal development protein 4)
- R144.3 (C2H2-type domain-containing protein)
- rad-54.L2 (Helicase ARIP4;Helicase ATP-binding domain-containing protein)
- rbm-26 (C3H1-type domain-containing protein;RRM domain-containing protein)
- saeg-2 (Suppressor of activated egl-4 protein 2)
- sdz-28 (BTB domain-containing protein)
- sup-37 (C2H2-type domain-containing protein)
- swsn-7 (ARID domain-containing protein;SWI/SNF chromatin remodeling complex subunit swsn-7)
- tbx-8 (T-box transcription factor tbx-8)
- tps-2 (Alpha,alpha-trehalose-phosphate synthase;Trehalose-6-phosphate phosphatase C-terminal domain-containing protein)
- ttx-3 (LIM/homeobox protein ttx-3)
- unc-130 (Forkhead box protein unc-130)
- zip-8 (bZIP transcription factor 8)
